GO term: renal phosphate excretion
Species: Homo sapiens
Database: Gene Ontology annotations
Description: The elimination of phosphate ions from peritubular capillaries (or surrounding hemolymph in invertebrates) into the renal tubules to be incorporated subsequently into the urine.
Identifier: GO:0044722
Synonyms: renal phosphate ion excretion
Parent terms: is a renal tubular secretion
Aspect: biological process
Evidence codes: IDA direct assay; ISS sequence or structural similarity

Genes annotated directly (3):
- PTH (parathyroid hormone): involved in, IDA PMID:9797718
- PTH1R (parathyroid hormone 1 receptor): involved in, IDA PMID:9797718
- GNAS (GNAS complex locus): involved in, ISS
